microRNA set: positive regulation of viral life cycle (GO:1903902)
Species: Homo sapiens
Database: miEAA, GO Annotations indirect mature

microRNAs (310):
hsa-let-7a-2-3p, hsa-let-7a-5p, hsa-let-7b-5p, hsa-let-7g-3p, hsa-miR-1-3p, hsa-miR-100-5p, hsa-miR-101-3p, hsa-miR-106a-5p, hsa-miR-106b-5p, hsa-miR-10a-5p, hsa-miR-10b-5p, hsa-miR-1203, hsa-miR-122-5p, hsa-miR-1228-3p, hsa-miR-1237-3p, hsa-miR-1248, hsa-miR-1252-3p, hsa-miR-1253, hsa-miR-1273h-5p, hsa-miR-1281, hsa-miR-1288-5p, hsa-miR-1292-3p, hsa-miR-1293, hsa-miR-1297, hsa-miR-1304-3p,
hsa-miR-133a-3p, hsa-miR-133b, hsa-miR-139-5p, hsa-miR-144-3p, hsa-miR-1468-3p, hsa-miR-149-3p, hsa-miR-149-5p, hsa-miR-150-5p, hsa-miR-155-5p, hsa-miR-16-5p, hsa-miR-17-3p, hsa-miR-17-5p, hsa-miR-181b-5p, hsa-miR-1827, hsa-miR-186-3p, hsa-miR-187-5p, hsa-miR-1910-3p, hsa-miR-1915-3p, hsa-miR-193b-3p, hsa-miR-197-3p, hsa-miR-1976, hsa-miR-198, hsa-miR-19a-3p, hsa-miR-19b-3p, hsa-miR-202-5p,
hsa-miR-203b-3p, hsa-miR-20a-5p, hsa-miR-20b-5p, hsa-miR-2114-3p, hsa-miR-2116-5p, hsa-miR-221-3p, hsa-miR-222-3p, hsa-miR-24-3p, hsa-miR-2467-3p, hsa-miR-2467-5p, hsa-miR-25-5p, hsa-miR-26a-5p, hsa-miR-26b-5p, hsa-miR-297, hsa-miR-300, hsa-miR-302a-3p, hsa-miR-302b-3p, hsa-miR-302b-5p, hsa-miR-302c-3p, hsa-miR-302d-3p, hsa-miR-302d-5p, hsa-miR-302e, hsa-miR-3065-3p, hsa-miR-30a-3p, hsa-miR-30a-5p,
hsa-miR-30b-3p, hsa-miR-30b-5p, hsa-miR-30c-1-3p, hsa-miR-30c-2-3p, hsa-miR-30c-5p, hsa-miR-30d-3p, hsa-miR-30d-5p, hsa-miR-30e-3p, hsa-miR-30e-5p, hsa-miR-3122, hsa-miR-3123, hsa-miR-3124-3p, hsa-miR-3125, hsa-miR-3127-3p, hsa-miR-3163, hsa-miR-3185, hsa-miR-3187-3p, hsa-miR-3188, hsa-miR-3197, hsa-miR-323a-5p, hsa-miR-326, hsa-miR-337-3p, hsa-miR-339-5p, hsa-miR-342-3p, hsa-miR-34a-5p,
hsa-miR-34b-3p, hsa-miR-34c-5p, hsa-miR-3612, hsa-miR-3614-5p, hsa-miR-3617-5p, hsa-miR-3646, hsa-miR-3658, hsa-miR-3662, hsa-miR-3663-5p, hsa-miR-3667-3p, hsa-miR-3667-5p, hsa-miR-3670, hsa-miR-3685, hsa-miR-3688-3p, hsa-miR-3689a-3p, hsa-miR-3689b-3p, hsa-miR-3689c, hsa-miR-372-3p, hsa-miR-373-3p, hsa-miR-374c-5p, hsa-miR-375-3p, hsa-miR-377-5p, hsa-miR-378a-3p, hsa-miR-381-3p, hsa-miR-384,
hsa-miR-3913-5p, hsa-miR-3916, hsa-miR-3924, hsa-miR-3925-5p, hsa-miR-3927-5p, hsa-miR-3929, hsa-miR-3975, hsa-miR-411-5p, hsa-miR-4252, hsa-miR-4257, hsa-miR-4276, hsa-miR-4279, hsa-miR-4281, hsa-miR-4302, hsa-miR-4316, hsa-miR-4421, hsa-miR-4433a-3p, hsa-miR-4434, hsa-miR-4435, hsa-miR-4438, hsa-miR-4455, hsa-miR-4465, hsa-miR-4478, hsa-miR-4485-5p, hsa-miR-450a-1-3p,
hsa-miR-4516, hsa-miR-451b, hsa-miR-4527, hsa-miR-4531, hsa-miR-4537, hsa-miR-455-3p, hsa-miR-4635, hsa-miR-4636, hsa-miR-4649-3p, hsa-miR-4683, hsa-miR-4684-5p, hsa-miR-4695-5p, hsa-miR-4696, hsa-miR-4698, hsa-miR-4699-5p, hsa-miR-4701-5p, hsa-miR-4716-5p, hsa-miR-4722-3p, hsa-miR-4722-5p, hsa-miR-4726-3p, hsa-miR-4728-5p, hsa-miR-4732-3p, hsa-miR-4755-3p, hsa-miR-4768-3p, hsa-miR-4781-3p,
hsa-miR-4786-5p, hsa-miR-4793-3p, hsa-miR-485-3p, hsa-miR-485-5p, hsa-miR-495-3p, hsa-miR-495-5p, hsa-miR-497-3p, hsa-miR-5004-5p, hsa-miR-5006-5p, hsa-miR-508-5p, hsa-miR-5089-5p, hsa-miR-516b-5p, hsa-miR-518a-3p, hsa-miR-518b, hsa-miR-518c-3p, hsa-miR-518d-3p, hsa-miR-518e-3p, hsa-miR-518f-3p, hsa-miR-519d-3p, hsa-miR-520a-3p, hsa-miR-520b-3p, hsa-miR-520c-3p, hsa-miR-520d-3p, hsa-miR-520e-3p, hsa-miR-520g-3p,
hsa-miR-520h, hsa-miR-526b-3p, hsa-miR-532-3p, hsa-miR-539-3p, hsa-miR-548aj-5p, hsa-miR-548aw, hsa-miR-548az-5p, hsa-miR-548c-3p, hsa-miR-548f-5p, hsa-miR-548g-5p, hsa-miR-548s, hsa-miR-548t-5p, hsa-miR-548v, hsa-miR-548x-5p, hsa-miR-556-5p, hsa-miR-5580-5p, hsa-miR-5584-3p, hsa-miR-567, hsa-miR-5688, hsa-miR-5692a, hsa-miR-5697, hsa-miR-5699-3p, hsa-miR-5703, hsa-miR-582-5p, hsa-miR-588,
hsa-miR-593-3p, hsa-miR-596, hsa-miR-6077, hsa-miR-6086, hsa-miR-6131, hsa-miR-615-3p, hsa-miR-619-5p, hsa-miR-627-3p, hsa-miR-641, hsa-miR-6499-3p, hsa-miR-650, hsa-miR-6500-3p, hsa-miR-6501-3p, hsa-miR-6502-3p, hsa-miR-6503-5p, hsa-miR-6504-3p, hsa-miR-6506-5p, hsa-miR-6511a-5p, hsa-miR-6512-3p, hsa-miR-6513-5p, hsa-miR-6516-5p, hsa-miR-655-3p, hsa-miR-658, hsa-miR-662, hsa-miR-665,
hsa-miR-6715a-3p, hsa-miR-6720-5p, hsa-miR-6727-3p, hsa-miR-6732-3p, hsa-miR-6733-3p, hsa-miR-6736-3p, hsa-miR-6747-3p, hsa-miR-6750-3p, hsa-miR-6753-3p, hsa-miR-6756-3p, hsa-miR-6761-5p, hsa-miR-6764-5p, hsa-miR-6765-5p, hsa-miR-6778-3p, hsa-miR-6779-5p, hsa-miR-6780a-3p, hsa-miR-6780a-5p, hsa-miR-6785-5p, hsa-miR-6787-3p, hsa-miR-6788-5p, hsa-miR-6799-5p, hsa-miR-6807-5p, hsa-miR-6808-5p, hsa-miR-6818-3p, hsa-miR-6823-3p,
hsa-miR-6832-5p, hsa-miR-6840-3p, hsa-miR-6847-5p, hsa-miR-6849-3p, hsa-miR-6859-5p, hsa-miR-6868-3p, hsa-miR-6871-3p, hsa-miR-6872-3p, hsa-miR-6881-3p, hsa-miR-6883-5p, hsa-miR-6884-5p, hsa-miR-6888-5p, hsa-miR-6890-3p, hsa-miR-6893-5p, hsa-miR-6895-3p, hsa-miR-7-1-3p, hsa-miR-7-2-3p, hsa-miR-7-5p, hsa-miR-7106-5p, hsa-miR-7107-3p, hsa-miR-7111-3p, hsa-miR-7112-5p, hsa-miR-7151-3p, hsa-miR-7158-3p, hsa-miR-7160-5p,
hsa-miR-766-3p, hsa-miR-7703, hsa-miR-802, hsa-miR-876-3p, hsa-miR-877-3p, hsa-miR-887-5p, hsa-miR-92a-3p, hsa-miR-93-5p, hsa-miR-940, hsa-miR-98-5p
